salivary gland
Homo sapiens, Harmonizome dataset HPA Tissue Gene Expression Profiles

The glands of the oral cavity whose combined secretion constitutes the saliva. (BRENDA Tissue and Enzyme Source Ontology, BTO_0001203)

Set type: tissue
Association: gene-tissue associations by differential expression of gene across tissues
Measurement: gene expression by RNA-seq

High expression (682):
STATH, KPTN, PRH1, PRH2, AGFG2, SMR3B, ZG16B, ZCCHC2, LPO, MELTF, DNASE2B, BPIFA2, CA6, VPS54, IBTK, SLC31A2, PRB2, PRB3, PRR4, PIP, PTCH2, CST2, CCL28, BLM, ROPN1B,
ODAM, TMEM63A, AMY1C, DTNB, FOXC1, SRPRA, LMX1B, TMED3, C17orf107, CST5, RNASE13, TBCD, CST3, ROPN1, ASCL3, QRICH2, FURIN, AUTS2, HM13, SMCO4, PUSL1, CST4, APCDD1L, CEP41, CST1,
NDRG2, FAHD2A, FMO6P, MUC19, SH3BP4, AQP5, AMY1A, ISG15, EPRS1, COL28A1, LHFPL1, SEC61B, PHLDA1, JTB, EIF4EBP1, GDF5, MANSC1, TMEM214, GPAA1, AMY1B, MUCL1, SEC63, TAS1R3, TMEM258, EXOSC4,
YIPF2, TLE2, BPIFB2, NUCB2, SLC25A6, PYCR1, SOX10, ETV1, TESC, SRP54, ATP13A5, TMEM61, CRACR2B, DAB2IP, DNAJC17, FUNDC1, TSTD1, C5orf46, GNPTAB, UBA5, ZNF683, SIX2, CRACR2A, HDLBP, TBC1D24,
IFIT1, XBP1, ATP6V1B1, TAS1R1, H6PD, LINC01600, THAP7, RPS19BP1, LRP5, TCN1, TNFSF13, ELF5, CTBS, CCDC160, GAK, SRARP, PABPC3, SLC37A2, ITPRIPL1, CNMD, HIP1R, LRRTM1, LRATD2, SIX5, IFI44L,
SCGB3A1, SCML2, PIP5KL1, SERTAD4, DUSP6, ELL2, CMPK2, VWDE, PACS1, SERP1, NOSTRIN, SLC26A9, SREBF1, KRT10-AS1, MX1, WWC1, CALML5, SH3BGRL2, NR1D1, TBL3, MZT2B, OOEP, POU5F1B, KLK1, TMED10,
SPCS3, CHKA, PCP2, SLC5A5, SLC9A1, SLC16A14, NCALD, ATP6V0A4, LZTS3, KLK15, FAM20A, KCNN4, ZNF827, APOD, AACS, MRPL21, COL9A3, C10orf90, SLPI, PYROXD2, SEC61A1, IL19, C14orf39, MYDGF, SRPRB,
PAX9, TPD52L1, SLC38A10, NXPE2, PRPSAP1, ACP2, SSR3, IFI6, HERC6, SLC4A11, TRIM35, GLYATL2, IRX1, CRISP3, BSPRY, TMEM213, AZGP1, PLA2R1, FDCSP, TMPRSS5, KRT81, ALDH18A1, COASY, RAB4A, ATP6V1C2,
HES7, PLIN5, BCKDK, TFCP2L1, R3HCC1, CTPS1, DRAXIN, BHLHA15, GAL3ST4, LRRC26, CAMKK1, COPE, CPTP, HSCB, HSPB9, FAM20C, TLX1, SLFNL1, ETV6, TMED9, ADARB2, MAGIX, YIPF3, MIA, SLC20A2,
SEC11C, ZNF524, RSAD2, TRPV4, CHPT1, FRMPD1, SIX1, KRABD3, KRT23, GNAS, STK39, SLC13A5, TMEM200C, FOXI1, VSIG10L, LYSMD4, SRCIN1, OAS3, CLCNKB, DHRS7, LYZ, ARHGEF37, OAZ3, UGT2B28, AMY2B,
NKX3-1, PSD2, TMEM129, MRPL55, AMY2A, PLCB4, MINAR1, GPR12, SYCP3, MPO, C1QTNF3, BOLA1, SOX8, TPT1, OSR1, BARX2, ZFTRAF1, SEC23B, DVL1, TMEM219, LTF, TSC22D4, ALDH1L2, MZT2A, CHRM3,
CD44, SIX4, HID1, CADPS2, FXYD2, SLC2A9, TENT5A, FSCN2, ATP10A, TBX22, TMEM181, RRAGD, DPP7, GRIN2C, ITPRID1, RHCE, TECPR1, STX5, LDLRAD3, MYRIP, EPHA2, ABHD16B, EEF1AKMT3, BARX1, ZDHHC15,
TMCO6, SSR4, GMPPB, CNTN5, ARHGEF19, RUNX2, WFDC2, CIMAP1B, LINC01554, PABPC1, SLCO1A2, MPG, SLC31A1, C6orf58, RFNG, CREB3L4, HCAR1, HSD11B2, SOAT1, AWAT2, ERCC1, SMIM1, CCDC149, TBC1D30, ABHD1,
CANX, TMEM50A, UPF1, TSR3, TRPV6, GALNT16, PLEKHF1, MTIF3, LGALS3BP, RABAC1, VWA5B1, TRMT2A, ANKRD53, RAB15, WDR97, ANO1, NFIB, DBP, ZNF213, CHADL, NOP53, CLCNKA, RRBP1, PREB, DHRS2,
CHRM1, CCDC163, FKBP2, TRIM6-TRIM34, TECPR2, NXPE4, ATP2B2, DEPTOR, PAIP2B, SCGB2A2, PIERCE2, FBXO24, TMED2, SLC39A8, FOXP4, NUTM2A, ATG101, BPIFB1, FUT8, ETV2, SLITRK6, CAPN12, ZNF652, TAS2R10, SLFN13,
SYT7, ARL4A, INSYN2B, SCAMP4, EEF1D, ZFPL1, H2AJ, RASAL1, STEAP3, ISL2, FNBP1L, PMF1-BGLAP, SLC6A14, SPTBN5, CPSF4L, ITPR2, PLEKHB1, GNG7, FES, FAM171B, D2HGDH, RFX1, NUTM2B, TBC1D16, DEFB1,
SGSM3, FAM89B, PHGDH, GLRB, DMBT1, MUC7, RBM20, H2AB3, PAQR4, NOAZFP, TFAP2B, SLITRK5, NDUFA11, RUSF1, PLEKHD1, JMJD7, EDF1, PRSS21, KRT39, OLAH, SLC16A8, CLDN10, FOLR1, WNT5A, CRISP2,
BCL2L2, NPPA, NME2, SLC39A9, MRPS34, BARD1, MT3, N4BP3, NKPD1, AGAP5, SOX9, RHD, TMEM120B, IRX2-DT, SPATS2L, DDRGK1, EFHC2, DNER, IRX2, ALG3, NRG2, RASGEF1C, MUC5B, GNE, USE1,
TRIM6, MCEE, MCFD2, MGP, NPC1, WIF1, NUPR1, FICD, STAC2, RAB26, GPR108, COL25A1, GALNT6, ARMCX6, SYNE4, DLK2, RET, SLC35F3, CLCN3, GTPBP6, IL17RC, EPHB3, COLCA1, PPM1L, TNFRSF19,
VAX2, SCFD1, ABCB9, SYCE1L, CCDC85C, RPL36, PLXNB3, SLC16A11, ENTPD3, SMDT1, SPDEF, PLEKHS1, P4HB, PLPP5, CNPY2, ANAPC11, EEF2, LYPD1, CD164L2, FKBP8, WNT8B, DAGLA, TRARG1, DPM3, KDM4E,
INPP5J, SAV1, LMAN1L, ETNPPL, SECISBP2L, ELOF1, NUBP2, BET1L, RNF150, ATP2A3, MIEN1, FAM174B, GJC3, TMPRSS11E, OGFRL1, S100A1, PKN3, ZNF750, KANK4, ITIH6, TIGD2, IRX5, IL17B, ARFGEF3, YBX2,
OAS2, CALML3, SPINT2, BCL2L2-PABPN1, AQP6, LENEP, ELOB, OAT, PAK4, FRMD4B, PPFIBP2, CHI3L2, RPL8, ARHGAP8, H2AB2, HDDC3, DCX, TNN, GRIK1-AS2, ALAD, CUTA, TREX1, NIBAN1, SFRP1, SLC35F2,
FGFRL1, EDN3, PITX1, PRSS50, ARSA, SLC35B2, EIF4EBP3, SVOPL, WDR45, TMEM132A, PDGFC, PROKR1, LRPAP1, SYNJ2, CHST1, RNF39, SPATA32, KCNS1, CYP39A1, SMAD9, IFNL1, ERBB4, CCPG1, RAC3, PROM1,
DPAGT1, NELFA, SLC1A5, NUTM2E, KRTCAP2, PPARGC1A, THRSP, SNPH, MLPH, OR52I1, NKAIN3, CCNC, PDCD4, MYL7, GMPPA, ATF4, TNFRSF11A, PODXL2, NRTN, BPIFB4, RNF208, PPP1R1B, CX3CL1, PNPLA7, FXYD6-FXYD2,
PPDPF, SLC12A8, FAT2, FAM3D, H2BC6, DHDDS, TPPP2, NUPR2, STRC, FABP7, TMCO4, VPS51, GPR146, NMRAL1, ZDHHC12, KCTD14, SLC13A2, SLC12A2, GRAMD1A, CAMP, MATN4, SETD9, TNS4, TRPT1, LRRC3C,
SHC3, SLC33A2, FBXL8, RPL31, OXLD1, MEGF10, UQCC3, RAD51B, CILK1, FIGLA, COL11A2, GGT7, CXXC5, ZNRD2, TCP11, COL9A2, KRT14, SH3YL1, KLK12, ELAPOR1, PLIN1, JMJD7-PLA2G4B, SLC10A4, GLP1R, SAA4,
ROMO1, FKBP11, NDUFB7, SRRM2, ADGRA1, PON3, EGF, MUC15, MCF2L, LMF1, SURF2, TFAP2A, TIMCC, FZD7, IFI44, RASD1, B4GALT3, H1-4, ECI1, MEIS2, SLC22A3, C2CD4D, MESP1, NFKBIL1, BATF2,
NUTM2G, FBXO10, MRPL53, TENT5B, KLRG2, ACBD7, RGL2

Low expression (1420):
NDUFV1-DT, CFAP92, TOR1AIP2, CNST, FSIP1, ZNF223, FSD1, GINS4, ANKRD45, CAVIN4, ERFE, SCCPDH, DNAH11, GADD45A, MCHR1, SPAG9, TMEM26, USP32, INHBE, SPATA31G1, MICAL2, BYSL, LCTL, MTCL1, C3orf80,
CFAP61, MKNK1, CNTF, ZNF682, RAD23B, HSD17B6, HOXA5, ABCA4, THEM5, MTMR7, GLT1D1, PRXL2C, TEX56P, MRPL30, AFG2B, APOA1, ZNF367, STX2, MTMR9, RSPH4A, MRPS17, INPP1, TDO2, TRIO, ABHD18,
DPH6, FEM1C, AGO2, RPGR, TFIP11, NTS, NR2C1, MSRB1, NOP16, AGPAT5, LRRC39, BMP2, MED14, AGTPBP1, RANBP9, CALM3, P4HA1, DYNC1LI1, SESN1, MAPK1, CSGALNACT2, SFXN5, GUCA1B, RRN3, PCGF6,
CREB5, RIBC2, HPD, GRPR, SAMD14, TRAPPC3L, WDR44, C11orf42, C20orf144, TLCD3B, MCMDC2, ODAD2, MFSD2B, PRKAB2, ACOT9, KBTBD4, CHN2, POLR2D, ST18, UBE2R2, HOXA2, TAF7L, RAB40AL, FYTTD1, FNIP1,
ARRDC4, EXOC6, CPVL, AGBL4, IL6R, TFRC, LTV1, MCEMP1, ME2, LYVE1, ALS2, HAS1, VARS1, ASB14, USP47, ZNF487, UBQLN1, FAM124B, SYNE1, KPNA1, USP38, CPM, EIF4G3, RMND5A, CRYGN,
RPP40, MAT2A, WDR12, GREM1, GMEB1, MIX23, CCNY, COA7, MLH1, ZNF625, CRKL, LTB4R2, KPNA4, NAA15, MPHOSPH9, NCR3LG1, TIPRL, HIP1, EEPD1, WEE1, SERPIND1, DHX36, SLC16A1, DONSON, GCLM,
VSIG8, CDV3, MYT1, AP1S2, ZNF578, GUF1, KPNA3, HTR1D, USP9X, SEMA5B, MEMO1, MTCP1, INPP4B, CAMK1G, GNL3L, TMEM38B, CCDC62, ATG9B, UBE2T, SLC25A44, SLC44A1, CCDC18, USP14, JAK1, SEMA6B,
MCTP1, TIPARP, TRIM37, SEH1L, TPST2, MAP3K7CL, SNRK, CLPX, BBS4, DPF1, MCM4, OSBPL11, BTBD10, ZNF541, CNIH2, AP4E1, CEP350, WDHD1, BCAP29, SEC23A, PRND, DCUN1D1, TDRD12, ZFAND5, ZFP1,
SKA2, BRWD1, TPP2, MARK3, CCDC81, ARNT, ZCCHC18, CERS6, SPDYE3, NEDD4, KLHL20, RSPH10B2, SMIM3, PDZD9, MTRR, OVCH1-AS1, HMCES, EFTUD2, RBFOX3, ANP32E, OXCT2, MAP3K5, AMHR2, BIRC7, SEC61A2,
NECAB2, PEAK1, PLAA, BAG2, PSMD1, WBP4, ZFYVE1, USP10, RNF168, MTHFD1, PSMC6, MTHFD1L, ZEB1, DNAJA2, CNIH4, HSD17B11, EGLN1, GALNT2, NDUFAF6, NRDC, RNASEK-C17orf49, RMDN1, LARP7, CDC27, ZPR1,
HNRNPH2, PSMC2, SIKE1, PPP2CA, ATG16L1, SLC22A13, PSMA4, ASB1, MAFG, KDM1B, BICD1, NR4A3, MEIOB, FILIP1L, RFPL2, DCTN4, CCDC82, CHSY3, RBM28, PHTF2, ATIC, NRDE2, ENSA, ARC, WNK1,
GSDMA, LILRB3, OXSR1, LANCL3, CFAP45, TNFSF18, UBE2D3, KSR1, STOM, SLC20A1, SPSB4, FEZ2, CEBPG, LINC02899, TOB2, NUP58, AKAP7, TMEM97, VPS37A, RRP15, CELSR3, ABCC4, SLC2A14, ZFP91, EPHX4,
PLCL2, VPS35L, PATL1, CCDC141, MPP4, EXOSC6, WDR26, ACAA2, TERF2, AGO3, HDIP1, RNF19A, MMP1, RAPGEF1, RAN, KBTBD2, ZFP69, PPP2R2A, ZNF18, CHURC1, CFAP221, SLC68A1, ZRANB3, CUX2, RPAP3,
GDF7, FBXL13, PLOD3, PSMD6, VTA1, PHACTR1, INTS6, LSM3, USP5, HNRNPA2B1, XPR1, RO60, PPP2R5E, DELE1, C2orf66, EPS15, HPRT1, CELF1, SLC6A16, FOSL1, ITGA5, APOB, HORMAD1, UBE2B, DNTTIP2,
MED6, ASAP1, HSD17B13, LETM2, CKAP5, SMNDC1, PDPR, NFYB, WDR49, C5AR2, NSFL1C, GAB2, HOXB2, PPP4R1, MTDH, PRAME, SARNP, ABRAXAS2, ABHD2, PPIAL4G, UBE2D1, NSUN2, BORCS8-MEF2B, GTPBP4, PRKCA,
UPP1, MBOAT4, CCDC77, PSMD11, PSMB2, USP12, NDUFAF7, RC3H1, TSLIG2, PELO, TNFRSF10D, NALF1, ANGPTL3, NIFK, C9orf72, NCOR1, CMKLR2, NRARP, DOC2B, CLASP2, TRIP12, AGFG1, COLQ, ST3GAL2, CDHR5,
METAP2, NR1I2, R3HDM2, TRIM61, TPST1, BTBD19, TACC1, CACUL1, CSMD1, KLF7, CYSLTR2, DYSF, ATXN1, FAM228A, PSMA7, CDC123, IDI1, WDR53, ULBP3, MUC13, PSMC3IP, ZNF706, TSPAN7, CCDC184, SLC30A8,
SERPINB8, LYAR, TAF11, TMOD1, WDR7, P2RY1, FBN1, CDIP1, ADORA2B, XRCC6, LRRC19, PLEKHG1, RAB33B, AQP10, HAPSTR1, KIF3C, HNRNPCL1, TTL, LDAH, CCT6A, YAF2, PNO1, LSM14A, PROK2, NT5C3A,
ETS2, ZNF790, AIRE, EMP1, DRD1, SIMC1, LINGO2, CUL2, UBE2V2, PDE8A, E2F6, GUCY1B1, EPG5, SCML1, RRM1, SMARCA5, NOM1, SLC35B4, TAS2R19, NAP1L6P, OCM, SRGAP2, RAB31, RABGGTB, ZDHHC19,
SLC25A52, PSMD2, TRIM24, APC, ANKRD7, PPP1R15A, SMC1B, UBE2G1, GRM8, CDH17, TNIK, TIMM8A, YWHAG, PCYT1A, SLC36A4, ARPP19, LIPC, TPM3, HAUS1, CCNP, ADIPOR2, LILRA5, PF4, SESN2, FBXO38,
ICA1L, TNRC6B, SDE2, PAK2, RHOXF1, GEMIN2, SH3GL2, PTPN12, EFR3A, RAF1, RANGRF, PTGS2, RIOK2, MT1H, TSC22D2, PNPLA8, SLC25A13, TLK2, CLDND1, MTRF1L, CLEC4C, CPZ, GRPEL2, ACKR5, APOLD1,
KIF1A, PPFIA1, KIAA0232, TAF6L, NUP93, CSMD2, PIKFYVE, PIR, CLEC4M, ZNF534, EGR2, KCNE4, CNEP1R1, CUL5, S100A10, VBP1, STMN1, LRRC28, MPPE1, CERT1, CD93, SLC35G5, UFD1, NLRP9, DPH3,
CPNE8, UGCG, SNCAIP, RAB7A, SYT5, ADAMTS10, CCDC170, CYP3A5, SCG5, RPS6KB1, PLEKHM3, PSMD14, POLR3F, ASB11, MICU1, CHRNB4, SHOC2, SNX27, DENND10, KEAP1, FBXL20, SNCB, SEC24B, PAQR7, TAF15,
C1orf167, SLC2A3, FAR2, TMT1B, RHOBTB1, RACGAP1, RNF115, JAG1, KTI12, ZNF490, CEP20, NR1I3, PSMC4, GPR137B, RUMY1, NLN, PARVB, IREB2, STAU1, FYRD1, CKS2, URB2, CAPZB, RPRD1B, COMMD9,
BRAF, PHTF1, EML2-AS1, ABCB7, RAB18, THG1L, CHMP2B, VCP, SLF1, GPR137C, MAK16, GTF3C3, MICAL3, ABCB10, HAUS2, NFIL3, HSPA8, SMIM8, PDCL3, TSPAN17, FARSB, GRIN3A, CDK17, LYSMD2, UTP15,
PICALM, POM121C, SOD1, PLXNA2, COPS5, UBE2N, SLC25A46, JAK2, ZCCHC10, VEZT, KLHL15, RPL26L1, NAA30, PSMD3, MYO18B, ZDHHC20, ZNF660, MTM1, CCN6, ZNF850, PTDSS1, ARMH3, OTUD4, SNX5, ARL9,
ANKS6, PIK3CA, IL18R1, TOX4, ZEB2, CDKN1A, STK32B, HSPBAP1, H4C8, SLC7A11, CRNKL1, NR3C1, CTNNBL1, RBM17, ZNF124, ZBTB37, FHIP2A, DCUN1D3, MCM6, MFHAS1, SULT1B1, ZNF431, HMOX1, MYL3, DUSP5,
SMC2, ARMC8, ARK2N, RBL1, GMFB, ELK4, KIF24, SLC12A6, GDF6, SCGB2B2, ABCF1, C1orf50, PSMD13, SAP30L, MAP2K4, TMPRSS6, PFDN4, MAPK14, SLC15A4, RNF103, OTUD3, SNRPD1, WDR47, SKIL, LIN52,
STK17A, UBE2D2, ZSWIM6, GPATCH3, DNAH6, TSLIG3B, AP1M1, HEY1, RRAGC, FBXO11, STAT3, LIF, CATSPERT, DDX19B, FIBP, ZNF620, HSPD1, OTUD1, CEP57L1, PHACTR3, CEP170, OTUD6B, ABCB8, PPP3R1, ACER3,
BRCA1, KLHL4, HOXD10, SERPINE1, GNA13, PTPN11, CDC5L, LY6H, ESF1, RAMP1, DYRK2, DHX35, SKAP2, SLC35E4, HAO2, DDX21, SIAH1, HOXA10, PANX1, DEK, BLTP3B, PCNX1, RTF2, PSPC1, PPP1R21,
NRIP1, LCLAT1, ADGRD1, ZNF257, DNAJB4, PSMC1, ATP2B1, ADAM10, RBM8A, RLF, RIC8B, LLPH, CCT2, ZMAT2, ZNF22-AS1, TOR4A, GCSAML, G3BP1, REV1, DNM1L, KLHL5, KLF13, FTSJ3, EXOSC9, DCAF6,
LRRC40, PSMA3, GPR162, GPATCH11, VCPKMT, SSH1, LINC01545, NEDD8-MDP1, TCAIM, NIPSNAP3A, ADAMTSL4-AS1, PAFAH1B1, ECM1, NCBP1, ABLIM2, BRD7, TBC1D2B, ARID4A, S100P, ZBTB21, PPBP, CENPQ, UBA6, KLHL3, C7orf57,
DENND6A, PHACTR2, UBE4B, BEND6, TBCB, FEM1B, GRPEL1, ANKRD26, SDHD, PTPRR, VAMP7, RPAIN, CHMP4A, BTBD1, LRRFIP2, PTPRB, DCPH1, NSRP1, YWHAH, CAPZA2, PTPRQ, NPL, TIMM17A, TIPE3, ARL8B,
G2E3, HOXA6, FRMPD4, COLEC10, CEP57, PHF19, CEP76, HNF4A, COX15, SLC19A1, ELOC, SYN1, STPG4, GTSF1, LRRC8C, B3GALT2, PITPNM2, RAD54B, ATP6AP2, CHRAC1, TMX3, PIGS, SLC4A10, SPRTN, BABAM2,
BZW2, FAS, TENT4B, PSIP1, GLO1, BCAS2, GPR3, ANKRD28, DDX19A, MED4, HERPUD2, FYN, RC3H2, NOL11, LYRM7, DLST, SPAST, TCERG1L, CCDC43, KLHL28, CLEC1A, TXNDC16, TREH, RTF1, FNDC1,
ASPN, TNKS, ATXN3, CENPH, PSMA6, POLR1F, CCT5, SLC4A1AP, NDEL1, FMR1, KIF6, PSORS1C1, KLHL42, BST1, FOXRED1, WDR37, DESI2, HS3ST2, CCNT1, CRABP1, S1PR1, AKTIP, SLC11A1, MMP19, OPA1,
ITGB1BP1, TPPP3, NOP9, ASCL5, HMGCR, FBXO4, MAN2A1, SNX14, MORN3, PCNT, MIR3667HG, KCTD7, BDNF, DIS3, IK, TAF1, LACTB, TYW1, DDX46, KCTD20, SMC6, CLHC1, ZNF81, HARS2, SHOC1,
SH2D7, GCNT4, HPF1, INTS7, SUV39H1, SYNJ1, NFATC3, PAFAH1B2, TNFSF9, AAK1, OGFOD1, ZNF714, ZNF569, MAP7D1, SPC24, C11orf96, DLL4, TPP1, XPO4, TCEANC2, SNRPE, OSER1, SLC25A32, CLCN6, TSNAX,
LATS2, CUL1, FAM76A, VPS41, SLC27A2, FGG, CALHM5, H2AZ2, CNTLN, VAMP5, CSRNP2, MBD5, EXOC5, ARHGEF7, TYMS, ACOT13, THAP12, METTL8, ZDHHC7, CBLL1, POLR2B, ARNT2, EML1, IKZF5, ACBD5,
PROX1, TIPE1, LARGE1, FAM3C, ARL13B, RNGTT, CITED1, FMO4, CDC42, SLC8A1, RAB14, KCNJ3, RRM2B, SOS2, XRCC5, NPEPPS, MRPS25, TOMM40L, DNTTIP1, ZFP69B, DCLRE1B, PIM1, RRAD, HDGF, REV3L,
MEGF9, GART, UBE3A, GVQW1, NOP14, SLC30A10, CLTC, RCOR1, CAMK2D, MTREX, MYBL1, AHCTF1, VAMP3, GUCA2A, E2F7, ITGB3, HNRNPH3, HPCAL4, ABCG4, PDE4DIP, LNPEP, HIPK1, MCM10, LIPA, WASHC2A,
SPATA31H1, STRN3, LCORL, C3orf38, APTX, FBXO45, CFAP20, SGK1, MRPL47, SYNPO, EML6, G3BP2, EIF4E2, DNAJC7, SDK1, C1orf216, WAPL, HOXB3, URM1, PPIG, RSF1, CLDN5, DCP1A, SPG21, ACTR1A,
ZMYM5, ATP6V0A1, RARA, TRAPPC6B, UTP6, NME7, HACD1, PSMC5, APEX1, IL6, MCM3, SLCO3A1, TUBGCP3, FBXW11, RAB6C, CHD1, STARD4, TAF2, MIF4GD, CTDSPL2, USP22, MBD4, FBXO28, COMMD8, BDP1,
MYL12A, FTH1, RHOA, CHST15, THOC5, PSORS1C2, C8orf48, UBE2L3, RNF41, LSM2, PHAF1, PIP4K2A, YRDC, KANSL2, JAZF1, HMGB1, MINDY3, ZFYVE26, NUSAP1, MOBP, FEN1, BECN1, PGA5, NLRP12, HOXB5,
CDC25C, DIP2C-AS1, HSPH1, RP2, PLK3, CHML, USP39, MYH15, ASCC3, RAB8B, SGTB, HYCC2, UBE2S, AKAP13, DPP8, PHLPP2, MRPL1, TMEM126B, IL20RB, RNASEH1, MAP7D2, VPS8, GPRIN1, IL27, FRG1,
VMP1, SETX, MICU2, TADA2A, PIP5K1A, MRPS30, DNAJC21, AADAT, CCDC126, PKD2, GMNN, ATE1, TMEM70, MDS2, BCL2L11, IFT88, HRH2, GLMN, HUS1, RPGRIP1, LRRC70, MRPS18C, FGFR1OP2, PSMG1, FERRY3,
DSE, PPID, MTHFR, BCL2, DDX20, GNAI1, STIP1, NOP56, NFKBID, ABCC9, FLVCR1, HTATSF1, TRMT10C, CHAMP1, CSTF2T, THUMPD2, LOXL3, REG3A, SLC9B2, DENND5B, HBEGF, HDAC2, POLR3GL, RAB6A, BEST1,
CCT8, ADAMTS15, ADD1, MAP4K4, USP35, FASTKD2, CPAP, SNW1, MIER1, FOSL2, POLD3, LIPN, CUTC, RPA2, DPY19L1, DDX18, PPM1D, ZNF519, CHRNA1, ARHGAP28, ISY1, MEF2D, ARHGAP10, UXS1, SMU1,
ECE1, HHLA2, LNPK, ADAM17, SBK3, SMIM13, NPB, GAB1, RPS6KA3, ABLIM3, LSM5, ZNF597, IL13RA1, CKLF-CMTM1, BAX, PGM2, CDK19, CPOX, UBE2G2, MVB12B, SLC1A4, HECW1, CDKL1, PPM1G, GPKOW,
CENPF, RIT1, PARP2, CRY1, RASA3, POFUT4, PCDH12, SULF2, RAP2A, NXPE3, POMP, ABHD6, HERC4, COL4A3, EAF1, TOGARAM1, NANP, OSBPL9, TEAD4, SLC38A4, CAVIN2, SMC3, PES1, CSNK1G3, ORM2,
GSPT1, GPATCH8, CLDN15, IRS2, SLC38A7, PTPN1, CPSF2, EQTN, LINC01118, SLC41A1, KIFAP3, NAB2, NKAIN4, ABCC11, CKS1B, ITPK1, CAPRIN2, HOXA7, PANK3, LPGAT1, CDH13, ATP8B3, TPR, ABHD13, ATP2B4,
ADNP2, NIP7, TREM1, TAL1, IGFBP2, CNOT2, BEST4, TAPT1, ZNF724, PPP1R2, ROCK1, GAS2L3, ASIP, NUP50, PCDH11Y, EGR3, RYBP, TGM2, ZXDB, SH2B3, RAB12, ULK4, SGO2, CPSF3, NCOA4,
ENPP2, GPN2, ZNF592, LEPROTL1, ZNF622, SCN11A, CNRIP1, CYP3A4, MAF, FLCN, HSPA4, RORA, PKD1L1, RALGPS2, VPS29, TMCC3, HACL1, EIF1B, MS4A6E, ADCY3, HEG1, FDXACB1, CCK, SIGLEC7, THBD,
RFC1, TRERF1, BCLAF3, LIN54, CCDC102B, P2RX5-TAX1BP3, FN1, NEMP2, SH3RF3, LMBR1L, PGC, HAAO, MFAP3, MCL1, XPO1, IL13, PROS1, BIRC6, GNAI2, CDC73, ITSN1, GNPDA1, HYCC1, WASHC2C, TNPO3,
DCK, ARIH1, SMC1A, PLEKHO2, PBDC1, NUCLEOLIN, SART3, ASCC1, KDM8, KDM6B, CEP290, LGALS8, CLRN3, SOCS4, C1QTNF4, DNAJC18, SBNO1, CIT, FCF1, TIAM1, KLHDC10, XRCC2, LRRC75A, MRPS28, GLUD2,
KDM3A, ZNF326, C1orf21, ATP6V1B2, SLK, DUSP10, C1orf54, CD163, CWC27, NMU, INPP5B, GSTT1, LIG4, TDG, RGL1, RAD1, MR1, RAB21, DTNBP1, ETS1, PLXNC1, MCM2, HUNK, RNF11, MEX3C,
ARPC4-TTLL3, TIPIN, WDR82, WNT2B, GRK7, CTSA, PDS5B, ZNG1E, RFK, ZNF805, LRRC38, CHORDC1, NFASC, IL4R, PTEN, RANBP10, WDR43, METTL14, ZNF318, SCN3B
